Organism: Caenorhabditis elegans
Source: Alliance of Genome Resources disease annotations
Evidence codes: IEA electronic annotation

Associated genes (4):
- sulp-2 (STAS domain-containing protein): implicated via orthology, IEA based on SLC26A2 (Hsa)
- sulp-3 (Sulfate permease family protein 3): implicated via orthology, IEA based on SLC26A2 (Hsa)
- sulp-4 (STAS domain-containing protein): implicated via orthology, IEA based on SLC26A2 (Hsa)
- sulp-5 (STAS domain-containing protein): implicated via orthology, IEA based on SLC26A2 (Hsa)

Disease: spondylolysis
A bone structure disease that involves a defect located in lumbar vertebral column.
Identifier: DOID:2300
Synonyms: Spondylolyses
Parent terms: is a bone structure disease; is a spondylosis
